Organism: Mus musculus
Source: MSigDB 2026.2.Mm, Mammalian Phenotype Ontology

Members (11):
Agrp Cpe Dio1 Gpd2 Gt(ROSA)26Sor Ncoa1 Slc16a2 Thra Thrb Ucp1 Vipr2

Gene list: MP_INCREASED_CIRCULATING_TRIIODOTHYRONINE_LEVEL
greater amount of a thyroid hormone present in the blood that regulates growth and development, controls some metabolic processes and body temperature, and negatively regulates secretion of thyrotropin by the pituitary gland
Exact source: MP:0005480
